Gene set: Abnormal Proerythroblast Morphology MP:0002416
Species: Mus musculus
Database: Enrichr library MGI Mammalian Phenotype Level 4 2024
Set type: genes associated with a phenotype
Resource: http://www.informatics.jax.org/

Genes (34):
- Ago2 (argonaute RISC catalytic subunit 2)
- B4galt1 (UDP-Gal:betaGlcNAc beta 1,4- galactosyltransferase, polypeptide 1)
- Col10a1 (collagen, type X, alpha 1)
- Cxcl12 (C-X-C motif chemokine ligand 12)
- Dido1 (death inducer-obliterator 1)
- Dnm2 (dynamin 2)
- E2f4 (E2F transcription factor 4)
- Epor (erythropoietin receptor)
- Exoc6 (exocyst complex component 6)
- Fbxo7 (F-box protein 7)
- Fli1 (Fli1 proto-oncogene, ETS transcription factor)
- Gata1 (GATA binding protein 1)
- Gja1 (gap junction protein, alpha 1)
- Ifng (interferon gamma)
- Il2rg (interleukin 2 receptor, gamma chain)
- Ing5 (inhibitor of growth family, member 5)
- Irf2bp2 (interferon regulatory factor 2 binding protein 2)
- Kit (Kit proto-oncogene receptor tyrosine kinase)
- Kmt2a (lysine (K)-specific methyltransferase 2A)
- Lig4 (ligase IV, DNA, ATP-dependent)
- Lyn (Lyn proto-oncogene, Src family tyrosine kinase)
- Mcm3 (minichromosome maintenance complex component 3)
- Npm1 (nucleophosmin 1)
- Plcg1 (phospholipase C, gamma 1)
- Prdx2 (peroxiredoxin 2)
- Relb (Relb proto-oncogene, NFKB subunit)
- Rpl5 (ribosomal protein L5)
- Slc4a1 (solute carrier family 4 (anion exchanger), member 1)
- Slc7a1 (solute carrier family 7 (cationic amino acid transporter, y+ system), member 1)
- Smap1 (small ArfGAP 1)
- Spi1 (Spi-1 proto-oncogene)
- THUMPD3-AS1
- Blm (Bloom syndrome, RecQ like helicase)
- Zc3h12a (zinc finger CCCH type containing 12A)
